# autosomal recessive spinocerebellar ataxia 30

Organism: Mus musculus
Source: Alliance of Genome Resources disease annotations
Evidence codes: IEA electronic annotation

An autosomal recessive cerebellar ataxia characterized by childhood-onset global developmental delay with variably impaired intellectual development, motor dysfunction, and cerebellar ataxia that has material basis in homozygous mutation in the PITRM1 gene on chromosome 10p15.

Associated genes (1):
- Pitrm1 (pitrilysin metallepetidase 1): implicated via orthology, IEA based on PITRM1 (Hsa)

Identifier: DOID:0070411
Synonyms: PITRM1-RELATED CONDITION; SCAR30
Parent terms: is a autosomal recessive cerebellar ataxia
